ZNF169 (zinc finger protein 169)
Homo sapiens, ChEA3 tissue library, pancreas

Content: genes co-expressed with the factor in samples of this tissue

Co-expressed genes (300):
ZNF713, TMEM266, DHODH, SMYD4, RILPL1, RP11-229P13.2, FCAR, DFFB, MYCBPAP, ABHD1, SLC26A8, GABPB2, TSPAN10, CFAP97D1, ZNF70, NANOG, C2orf92, ZBTB8A, SRGAP1, USHBP1, ZNF665, SPATA33, TSLIG3C, RP11-252A24.2, ZNF383,
STAG3L2, HINFP, MRPS17P1, RP3-449O17.1, ZNF556, LRRC57, AC073065.3, RAD51D, ZC3H12D, SPN, FAM227A, TCF23, TAF8, CLN3, TRIM73, ZNF7, TMEM116, C3orf62, TSEN2, OR7D2, YWHAQP5, SCAND2P, CEACAM22P, ZNF283, C5AR2,
IL12RB1, STAG3L3, BTNL9, ELMOD3, RP11-583F2.1, SLC52A1, CASP16P, CATSPER2, ZNF233, PCBD2, AC156455.2, ZNF37BP, BORCS8, TRIM52, ZNF785, LA16C-431H6.6, MORN3, CTC-281F24.3, CCDC150, ZNF101, AC110926.4, CROCCP3, IL40, CHST12, CRX,
TRPV1, SPDYE3, DNAAF1, ZNF500, SFXN2, PROSER3, PAAF1, CTD-2521M24.4, CFAP74, XRCC2, ZNF891, SLC35E3, IGHVII-30-43, AL353898.1, LASP1NB, ZNF789, AP4S1, RNF125, IDO2, EFCAB11, P2RX7, ZNF716, FBXW10, RP11-111M22.2, RNF222,
ZNF674, ADGRD2, ZNF814, KCNJ14, MYO18A, DNASE1, SLC9A4, KCNK6, IZUMO2, ODF2L, CATSPERG, POLR2J3, TMEM120B, MROH7, C1orf167, NIBAN3, ZNF440, AP003068.18, RP11-468E2.4, RPS6KA5, SLC2A11, FBXL18, SYT15, CCL16, RP11-644F5.10,
PRSS27, EMC3-AS1, CLNK, AC111200.2, NRDE2, TMEM52B, TCEANC2, MSH5, GPR82, RP11-454F8.2, PIGL, CTC-539A10.7, CFLAR, METTL8, AL354822.1, OGG1, SPDYE10, ADIPOQ, BDH1, ABCB9, RPSAP36, TNFRSF9, ASB18, RP11-617J18.1, ZNF829,
APBA3, PDE6A, SEPTIN7P2, XKR9, PSPN, PABIR3, ZBTB3, MAPKAPK5, NUBPL, TMEM78, SLC51A, NUTM2G, CEP89, MRI1, MPV17L, HYKK, CCDC142, SCLY, CA5A, WDR97, ZNF8, GATD1, DAND5, ZC3H8, RDH13,
SLC25A45, CTD-2206N4.4, KLHDC4, ZNF793, ZBTB8B, ANKS3, MLANA, MLKL, TEN1-CDK3, ADAMTSL3, MMS22L, GTF2IRD2, TBC1D8B, NOPCHAP1, CCDC200, CLK3, KCNG4, PPARGC1B, ZNF26, AF111168.1, TIPE3, RP11-58E21.1, ENOSF1, OPA3, ATP6AP1L,
HCAR1, SIGLEC10, ACSF3, NMNAT1, OPHN1, SLFN12L, HERC2P9, COQ4, RSKR, GK5, PPP5D1P, SCIMP, DRAXIN, MORN1, TRUB2, ZNF527, RPAP2, KIAA1328, CYP27C1, FBXW12, CYP1A2, AMD1P4, RP11-648O15.1, TRPV3, RP11-44D5.1,
COLEC12, RPS6P20, RAD9A, IGHVII-20-3, PHKG2, ANKMY1, SAG, PDZD7, ZNF234, FBXO15, DHRS1, MYLK3, CCDC122, INPP5B, FCRL2, CARD14, LRMDA, NPFFR1, DZANK1, TLCD2, CROCCP2, COX19, PRR23C, POLR2J2, TMEM106A,
AP006285.1, AP006285.2, SLC71A3P, CENATAC, RRN3P3, METTL2B, GYG2P1, ATP1A4, SLC13A4, ARL17B, ALPK1, CYP4F8, CICP27, LAT, NEK8, RP4-701O16.5, STRC, MIPOL1, LY9, RP11-124D2.7, ZNF587, NADSYN1, PTGES3L, CCDC57, AFG3L1P,
ZNF385C, ZNF605, LRIG2, SLC60A2, KCTD19, GSG1, DMAC2L, TMEM212, N4BP2L2, RPLP0P2, LINC02210, BTBD19, PDE4C, RFTN2, WNT9B, CEACAM8, SPDYE1, NFATC2IP, CCDC180, SCART1, SLC27A1, TIMM23B, INTU, PRSS40A, LDHAL6CP
